Disease: Mullerian aplasia and hyperandrogenism
Species: Caenorhabditis elegans
Database: Alliance of Genome Resources disease annotations
Description: A disorder of sexual development characterized by primary amenorrhea, an underdeveloped or absent uterus, and clinical hyperandrogenism that has material basis in heterozygous mutation in the WNT4 gene on chromosome 1p36.12.
Identifier: DOID:0111526
Synonyms: Mullerian duct failure and hyperandrogenism; WNT4 deficiency
Parent terms: is a autosomal dominant disease; is a hyperandrogenism; is a disorder of sexual development
Evidence codes: IEA electronic annotation

Associated genes (1):
- cwn-1 (Protein Wnt-1): implicated via orthology, IEA based on WNT4 (Hsa)
